# tolnaftate

Organism: Homo sapiens
Source: DSigDB
Evidence: ChEMBL activity

Targets (2):
- CYP1A2 (cytochrome P450 family 1 subfamily A member 2): AC50 2511.89 nM
- CYP2C19 (cytochrome P450 family 2 subfamily C member 19): Potency 100.0 nM; AC50 100.0 nM
